synaptic transmission, cholinergic (GO:0007271)
Caenorhabditis elegans, WormEnrichr library GO Biological Process GeneRIF

Set type: genes linked to the term through PubMed papers that mention both

Genes (22):
- unc-3 (Transcription factor unc-3)
- unc-75 (RRM domain-containing protein)
- skn-1 (BZIP domain-containing protein;Protein skinhead-1)
- syd-2 (Liprin-alpha)
- ufm-1 (Ubiquitin-fold modifier 1)
- exc-7 (RRM domain-containing protein)
- rab-5 (small monomeric GTPase)
- unc-80 (Protein unc-80)
- unc-10 (Rab-3-interacting molecule unc-10)
- nrx-1 (Neurexin-3-beta)
- unc-122 (Olfactomedin-like domain-containing protein)
- nlg-1 (Carboxylesterase type B domain-containing protein;Neuroligin-1)
- acr-2 (Acetylcholine receptor subunit beta-type acr-2)
- drn-1 (GTP-binding protein drn-1)
- ncs-2 (Neuronal calcium sensor 2)
- uba-5 (Ubiquitin-like modifier-activating enzyme 5)
- rabx-5 (Rab5 GDP/GTP exchange factor)
- gtl-2 (LSDAT_euk domain-containing protein)
- acr-12 (AcetylCholine Receptor)
- unc-77 (Sodium leak channel NALCN)
- gar-3 (Muscarinic acetylcholine receptor gar-3)
- lgc-46 (putative ligand-gated ion channel 46)
